Gene set: GOBP_POSITIVE_REGULATION_OF_GONADOTROPIN_SECRETION
Species: Homo sapiens
Database: MSigDB 2026.2.Hs, GO biological process
Description: positive regulation of gonadotropin secretion
Exact source: GO:0032278

Members (8):
GNAQ LEP KISS1R KISS1 TACR3 INHBB INHBA INHA
